lateral oblique dorsal muscle cell
Drosophila melanogaster, Alliance of Genome Resources curated wild-type expression

Any muscle cell (FBbt:00005074) that is part of some lateral oblique dorsal muscle (FBbt:00058890).

Identifier: FBbt:00003369
Synonyms: DVM III cell
Parent terms: is a dorsal ventral indirect flight muscle cell; part of lateral oblique dorsal muscle

Genes expressed here (1):
- ewg (erect wing): (prepupal stage P4(ii), immunohistochemistry) PMID:9012497; (pupal stage P5, immunohistochemistry) PMID:9012497; 4 more
